Organism: Saccharomyces cerevisiae S288C
Source: Gene Ontology annotations
Aspect: biological process
Evidence codes: IEA electronic annotation

Genes annotated directly (2):
- HO (Hop): involved in, IEA
- VMA1 (H(+)-transporting V1 sector ATPase subunit A): involved in, IEA

GO term: intein-mediated protein splicing
The removal of an internal amino acid sequence (an intein) from a protein during protein maturation; the excision of inteins is precise and the N- and C-terminal exteins are joined by a normal peptide bond. Protein splicing involves 4 nucleophilic displacements by the 3 conserved splice junction residues.
Identifier: GO:0016539
Parent terms: is a protein splicing
